Relations of Homo sapiens TRIM55 in curated interaction databases, through Pathway Commons

TRIM55 interacts with ACBD4 (BioGRID) [PMID 31391242]; ACD (IntAct/BioGRID) [PMID 31391242]; ACTA1 (BioGRID) [PMID 18157088]; ADAMTSL4 (IntAct/BioGRID) [PMID 31391242]; AEBP2 (IntAct/BioGRID) [PMID 31391242]; AFM (IntAct/BioGRID) [PMID 31391242]; AGO2 (IntAct/BioGRID) [PMID 31391242]; AKR1C8 (IntAct) [PMID 31391242]; ALKBH3 (BioGRID) [PMID 31391242]; ANKRD1 (BioGRID) [PMID 18157088]; ANKRD39 (BioGRID) [PMID 31391242]; APLN (BioGRID) [PMID 31391242]; APOBEC4 (BioGRID) [PMID 31391242]; ARL6IP4 (IntAct/BioGRID) [PMID 31391242]; ATF2 (BIND) [PMID 15546613]; ATG4D (BioGRID) [PMID 31391242]; ATP5F1B (BioGRID) [PMID 18157088]; ATP5F1D (IntAct/BioGRID) [PMID 31391242]; ATXN3 (BioGRID) [PMID 22626734]; ATXN3L (BioGRID) [PMID 22626734]; ATXN7L1 (BioGRID) [PMID 31391242]; BCAT1 (BioGRID) [PMID 31391242]; BCHE (IntAct/BioGRID) [PMID 31391242]; BRAP (IntAct/BioGRID) [PMID 22493164]; BRD4 (IntAct/BioGRID) [PMID 31391242].
TRIM55 interacts with BRWD1 (IntAct/BioGRID) [PMID 31391242]; BTBD9 (IntAct/BioGRID) [PMID 31391242]; BUD31 (BioGRID) [PMID 22939629]; BYSL (IntAct/BioGRID) [PMID 32296183]; C10orf88 (IntAct/BioGRID) [PMID 31391242]; C1orf35 (IntAct/BioGRID) [PMID 31391242]; C3orf36 (IntAct/BioGRID) [PMID 31391242]; C8orf74 (IntAct/BioGRID) [PMID 31391242]; CADPS (BioGRID) [PMID 31391242]; CAMK2A (IntAct/BioGRID) [PMID 31391242]; CAPN3 (BioGRID) [PMID 31391242]; CARS1 (IntAct/BioGRID) [PMID 31391242]; CBX2 (IntAct/BioGRID) [PMID 31391242]; CCAR1 (IntAct) [PMID 18157088]; CCDC120 (IntAct/BioGRID) [PMID 31391242]; CCDC28B (BioGRID) [PMID 31391242]; CDC5L (BioGRID) [PMID 22939629]; CDK3 (BioGRID) [PMID 31391242]; CDS2 (IntAct/BioGRID) [PMID 31391242]; CENPK (IntAct/BioGRID) [PMID 31391242]; CHMP7 (IntAct/BioGRID) [PMID 31391242]; CHUK (BIND) [PMID 15808510]; CKM (BioGRID) [PMID 18157088]; COA7 (IntAct/BioGRID) [PMID 31391242]; COX4I1 (BioGRID) [PMID 31391242].
TRIM55 interacts with CRCT1 (IntAct/BioGRID) [PMID 31391242]; CTAG1A (IntAct/BioGRID) [PMID 31391242]; CTAG1B (IntAct/BioGRID) [PMID 31391242]; CTNNB1 (BIND/BioGRID) [PMID 15592430, 31391242]; CTSF (BioGRID) [PMID 31391242]; CYB5R2 (IntAct/BioGRID) [PMID 31391242]; CYP46A1 (BioGRID) [PMID 31391242]; CYTOR (BioGRID) [PMID 31391242]; DAPL1 (IntAct/BioGRID) [PMID 31391242]; DCAF11 (IntAct/BioGRID) [PMID 31391242]; DCAF6 (BioGRID) [PMID 18157088, 36688959]; DCTN3 (BioGRID) [PMID 31391242]; DECR2 (IntAct/BioGRID) [PMID 31391242]; DEF8 (BioGRID) [PMID 31391242]; DEK (BioGRID) [PMID 31391242]; DES (BioGRID) [PMID 18157088]; DHX9 (BioGRID) [PMID 22939629]; DNTTIP1 (BioGRID) [PMID 31391242]; DOCK7 (IntAct/BioGRID) [PMID 31391242]; DYNLT2B (IntAct/BioGRID) [PMID 31391242]; E2F1 (BIND) [PMID 11799067, 15706352]; E2F2 (BIND) [PMID 15706352]; E2F3 (BIND) [PMID 15706352]; E2F4 (BIND) [PMID 11799067, 15525513, 15706352, 15782160]; EED (BioGRID) [PMID 31391242].
TRIM55 interacts with EEF1G (IntAct/BioGRID) [PMID 18157088]; EHHADH (BioGRID) [PMID 18157088]; EIF3E (BioGRID) [PMID 18157088]; ELAPOR1 (IntAct/BioGRID) [PMID 31391242]; EPS8L2 (IntAct/BioGRID) [PMID 31391242]; ERBB2 (BIND) [PMID 15380516]; ERH (IntAct) [PMID 31391242]; ESPL1 (BioGRID) [PMID 22626734]; ESR1 (BIND) [PMID 15808510]; EZH2 (IntAct/BioGRID) [PMID 31391242]; FAM185A (IntAct/BioGRID) [PMID 31391242]; FAM90A1 (BioGRID) [PMID 31391242]; FANK1 (IntAct/BioGRID) [PMID 31391242]; FASTKD1 (IntAct/BioGRID) [PMID 31391242]; FER (IntAct) [PMID 31391242]; FERRY3 (IntAct/BioGRID) [PMID 31391242]; FHL2 (BioGRID) [PMID 18157088]; FKBP6 (BioGRID) [PMID 31391242]; FLNA (BioGRID) [PMID 18157088]; FLNB (BioGRID) [PMID 18157088]; FLNC (BioGRID) [PMID 18157088]; FRMD6 (IntAct/BioGRID) [PMID 31391242]; FUBP1 (BIND) [PMID 15502847]; FYN (IntAct/BioGRID) [PMID 31391242]; GABPB1 (IntAct/BioGRID) [PMID 31391242].
TRIM55 interacts with GATA3 (IntAct/BioGRID) [PMID 31391242]; GFM1 (IntAct/BioGRID) [PMID 18157088]; GLI4 (IntAct/BioGRID) [PMID 31391242]; GMEB1 (BioGRID) [PMID 18157088]; GOLGA2P5 (IntAct/BioGRID) [PMID 31391242]; GPRIN2 (BioGRID) [PMID 31391242]; GPS1 (BioGRID) [PMID 31391242]; GRB10 (IntAct/BioGRID) [PMID 31391242]; GRB14 (BioGRID) [PMID 31391242]; H4C1 (BIND) [PMID 15765097]; H4C11 (BIND) [PMID 15765097]; H4C12 (BIND) [PMID 15765097]; H4C13 (BIND) [PMID 15765097]; H4C14 (BIND) [PMID 15765097]; H4C15 (BIND) [PMID 15765097]; H4C16 (BIND) [PMID 15765097]; H4C2 (BIND) [PMID 15765097]; H4C3 (BIND) [PMID 15765097]; H4C4 (BIND) [PMID 15765097]; H4C5 (BIND) [PMID 15765097]; H4C6 (BIND) [PMID 15765097]; H4C8 (BIND) [PMID 15765097]; H4C9 (BIND) [PMID 15765097]; HDAC1 (BIND) [PMID 15674334]; HID1 (IntAct/BioGRID) [PMID 31391242].
TRIM55 interacts with HIRA (BioGRID) [PMID 31391242]; HNF4A (BIND) [PMID 14988562]; HNRNPC (BioGRID) [PMID 22939629]; HNRNPU (BioGRID) [PMID 22939629]; HOXA1 (IntAct/BioGRID) [PMID 31391242]; HROB (IntAct/BioGRID) [PMID 31391242]; HSPB1 (BioGRID) [PMID 31391242]; ID1 (IntAct/BioGRID) [PMID 31391242]; IFI35 (BIND/BioGRID) [PMID 15380516, 31391242]; IGF2 (BioGRID) [PMID 31391242]; IK (BioGRID) [PMID 31391242]; IL37 (BioGRID) [PMID 31391242]; ILF3 (BioGRID) [PMID 31391242]; INCA1 (IntAct/BioGRID) [PMID 31391242]; ING4 (IntAct/BioGRID) [PMID 31391242]; INKA1 (BioGRID) [PMID 31391242]; IQUB (IntAct/BioGRID) [PMID 31391242]; IRF2 (IntAct/BioGRID) [PMID 31391242]; IRF3 (BioGRID) [PMID 31391242]; ITGB5 (IntAct/BioGRID) [PMID 31391242]; JADE3 (IntAct/BioGRID) [PMID 31391242]; JUN (BIND) [PMID 15546613]; KBTBD4 (BioGRID) [PMID 31391242]; KCTD15 (BioGRID) [PMID 31391242]; KIAA0087 (IntAct/BioGRID) [PMID 31391242].
TRIM55 interacts with KIAA0408 (IntAct/BioGRID) [PMID 31391242]; KIF13A (BioGRID) [PMID 31391242]; KIF1B (IntAct/BioGRID) [PMID 31391242]; KIF5A (IntAct/BioGRID) [PMID 31391242]; KLHDC4 (BioGRID) [PMID 31391242]; KLHL36 (BioGRID) [PMID 31391242]; KMT2B (IntAct/BioGRID) [PMID 31391242]; KYAT1 (BioGRID) [PMID 31391242]; LAGE3 (BioGRID) [PMID 31391242]; LAMTOR5 (BioGRID) [PMID 31391242]; LAPTM4A (BioGRID) [PMID 31391242]; LIMS2 (IntAct/BioGRID) [PMID 31391242]; LINC00518 (BioGRID) [PMID 31391242]; LINC00663 (BioGRID) [PMID 31391242]; LINC00905 (BioGRID) [PMID 31391242]; LINC01588 (BioGRID) [PMID 31391242]; LMCD1 (BioGRID) [PMID 18157088]; LMO2 (BioGRID) [PMID 31391242]; LRRC56 (IntAct/BioGRID) [PMID 31391242]; LYN (IntAct/BioGRID) [PMID 31391242]; LYNX1 (BioGRID) [PMID 31391242]; MAGEC3 (IntAct/BioGRID) [PMID 31391242]; MALSU1 (IntAct/BioGRID) [PMID 31391242]; MAP3K14 (BioGRID) [PMID 31391242]; MBD4 (IntAct/BioGRID) [PMID 31391242].
TRIM55 interacts with MBIP (IntAct/BioGRID) [PMID 31391242]; MCM7 (BioGRID) [PMID 31391242]; MDM4 (IntAct/BioGRID) [PMID 22493164]; MIDN (IntAct/BioGRID) [PMID 31391242]; MIIP (IntAct/BioGRID) [PMID 31391242]; MKI67 (BioGRID) [PMID 31391242]; MLH3 (IntAct/BioGRID) [PMID 31391242]; MLLT11 (BioGRID) [PMID 31391242]; MPP1 (BioGRID) [PMID 31391242]; MPZL1 (BioGRID) [PMID 31391242]; MRPL19 (BioGRID) [PMID 18157088]; MRPL41 (BioGRID) [PMID 18157088]; MSRB3 (BioGRID) [PMID 31391242]; MYBPC1 (BioGRID) [PMID 18157088]; MYBPC3 (BioGRID) [PMID 18157088]; MYBPHL (IntAct/BioGRID) [PMID 31391242]; MYC (BIND/IntAct/BioGRID) [PMID 15856024, 31391242]; MYCT1 (IntAct/BioGRID) [PMID 31391242]; MYL2 (BIND) [PMID 15967462]; MYLK2 (IntAct) [PMID 31391242]; MYOT (BIND/BioGRID) [PMID 15967462, 18157088]; MYOZ1 (BioGRID) [PMID 18157088]; NCOA3 (BIND) [PMID 15808510]; NCSTN (BioGRID) [PMID 22939629]; NDUFA1 (BioGRID) [PMID 18157088].
TRIM55 interacts with NDUFA8 (IntAct/BioGRID) [PMID 31391242]; NEB (BIND/BioGRID) [PMID 15967462, 18157088]; NEBL (BioGRID) [PMID 18157088]; NEFL (BioGRID) [PMID 31391242]; NFATC2 (BIND) [PMID 15897878]; NFIA (BioGRID) [PMID 22939629]; NGEF (IntAct/BioGRID) [PMID 31391242]; NOMO1 (BioGRID) [PMID 18157088]; NR1D2 (BioGRID) [PMID 31391242]; NR2C2 (BioGRID) [PMID 31391242]; NSD3 (IntAct/BioGRID) [PMID 31391242]; NSUN7 (BioGRID) [PMID 31391242]; NUFIP2 (IntAct/BioGRID) [PMID 31391242]; ODF2 (IntAct/BioGRID) [PMID 31391242]; OGFOD2 (IntAct/BioGRID) [PMID 31391242]; ORC2 (BIND) [PMID 15910003]; OTUB1 (BioGRID) [PMID 22626734]; OTUB2 (BioGRID) [PMID 22626734]; P3H3 (IntAct/BioGRID) [PMID 31391242]; PACRGL (IntAct/BioGRID) [PMID 31391242]; PAFAH1B2 (IntAct/BioGRID) [PMID 31391242]; PCGF1 (IntAct/BioGRID) [PMID 22493164]; PCGF3 (BioGRID) [PMID 31391242]; PCGF6 (BioGRID) [PMID 31391242]; PELI3 (BioGRID) [PMID 31391242].
TRIM55 interacts with PELO (IntAct/BioGRID) [PMID 31391242]; PHC2 (IntAct/BioGRID) [PMID 31391242]; PHF23 (BioGRID) [PMID 31391242]; PHF3 (BioGRID) [PMID 31391242]; PHGDH (BioGRID) [PMID 22939629]; PIAS1 (BioGRID) [PMID 18157088]; PIAS2 (BioGRID) [PMID 18157088]; PIAS3 (BioGRID) [PMID 18157088]; PIP4K2B (BioGRID) [PMID 31391242]; PKM (IntAct/BioGRID) [PMID 31391242]; PLEKHG4 (IntAct/BioGRID) [PMID 31391242]; PLXNA3 (IntAct/BioGRID) [PMID 31391242]; POLD1 (BioGRID) [PMID 31391242]; POLR2A (BIND) [PMID 15808510, 15899964]; POLR2E (IntAct/BioGRID) [PMID 31391242]; PPARA (BioGRID) [PMID 31391242]; PPIE (IntAct/BioGRID) [PMID 31391242]; PRKAB2 (BioGRID) [PMID 31391242]; PRKACA (IntAct/BioGRID) [PMID 31391242]; PRKCD (BIND) [PMID 12805378]; PRPF19 (BioGRID) [PMID 22939629]; PRPF8 (BioGRID) [PMID 22939629]; PRR30 (BioGRID) [PMID 31391242]; PRRT1 (BioGRID) [PMID 31391242]; PYGM (IntAct/BioGRID) [PMID 23414517].
TRIM55 interacts with RABEPK (BioGRID) [PMID 31391242]; RAD23A (IntAct/BioGRID) [PMID 32296183]; RAI2 (IntAct/BioGRID) [PMID 31391242]; RANBP2 (BioGRID) [PMID 22939629]; RARA (BIND) [PMID 12805378]; RBL2 (BIND) [PMID 15525513]; RBM14 (IntAct/BioGRID) [PMID 31391242]; RELA (BioGRID) [PMID 31391242]; REST (BIND) [PMID 15035981]; REX1BD (IntAct/BioGRID) [PMID 31391242]; RGR (BioGRID) [PMID 31391242]; RHEB (IntAct/BioGRID) [PMID 31391242]; RHPN1 (IntAct/BioGRID) [PMID 31391242]; RING1 (IntAct/BioGRID) [PMID 31391242]; RNF10 (IntAct/BioGRID) [PMID 31391242]; RNF114 (IntAct/BioGRID) [PMID 22493164]; RPS4X (IntAct/BioGRID) [PMID 31391242]; RRAS (BioGRID) [PMID 31391242]; RUSC1 (IntAct/BioGRID) [PMID 31391242]; RUSC1-AS1 (IntAct/BioGRID) [PMID 31391242]; S100A9 (BioGRID) [PMID 22939629]; SAFB (BioGRID) [PMID 22939629]; SAP18 (BioGRID) [PMID 22939629]; SEC23B (IntAct/BioGRID) [PMID 31391242]; SEPTIN2 (BioGRID) [PMID 22939629].
TRIM55 interacts with SEPTIN7 (BioGRID) [PMID 22939629]; SERPINB3 (BioGRID) [PMID 33961781]; SET (BioGRID) [PMID 31391242]; SF3A1 (BioGRID) [PMID 22939629]; SF3B3 (BioGRID) [PMID 22939629]; SF3B6 (BioGRID) [PMID 22939629]; SHFL (IntAct/BioGRID) [PMID 31391242]; SLC6A13 (BioGRID) [PMID 31391242]; SLFN12 (IntAct/BioGRID) [PMID 31391242]; SLURP2 (BioGRID) [PMID 31391242]; SMARCA4 (BIND) [PMID 15035981]; SMARCC2 (BIND) [PMID 15035981]; SNU13 (BioGRID) [PMID 22939629]; SNW1 (IntAct/BioGRID) [PMID 31391242]; SP1 (BIND) [PMID 15674334]; SPATS1 (IntAct/BioGRID) [PMID 31391242]; SPRYD7 (BioGRID) [PMID 31391242]; SPSB1 (IntAct/BioGRID) [PMID 31391242]; SPSB2 (IntAct/BioGRID) [PMID 31391242]; SQSTM1 (BioGRID) [PMID 15802564, 18157088]; SRSF1 (BioGRID) [PMID 22939629]; SRSF10 (BioGRID) [PMID 22939629]; SRSF11 (BioGRID) [PMID 22939629]; SRSF7 (BioGRID) [PMID 22939629]; STAM (BioGRID) [PMID 22626734].
TRIM55 interacts with SYMPK (IntAct/BioGRID) [PMID 31391242]; SYNCRIP (IntAct/BioGRID) [PMID 31391242]; TAF1 (BIND) [PMID 15899964]; TCAP (BIND/IntAct/BioGRID) [PMID 15967462, 18157088, 31391242]; TCF7L2 (BIND) [PMID 16007074]; TCP10L (BioGRID) [PMID 31391242]; TEX19 (IntAct/BioGRID) [PMID 31391242]; TFR2 (IntAct) [PMID 31391242]; THAP3 (BioGRID) [PMID 31391242]; THOC6 (BioGRID) [PMID 22939629]; TIGD5 (BioGRID) [PMID 31391242]; TIMM17B (IntAct/BioGRID) [PMID 31391242]; TMBIM1 (IntAct/BioGRID) [PMID 31391242]; TMEM35A (BioGRID) [PMID 31391242]; TNIP3 (IntAct/BioGRID) [PMID 31391242]; TNNI1 (BioGRID) [PMID 18157088]; TNNI2 (BIND/BioGRID) [PMID 15967462, 18157088]; TNNI3 (BioGRID) [PMID 18157088]; TOR1AIP2 (IntAct/BioGRID) [PMID 31391242]; TP53 (BIND) [PMID 14623878, 15607964, 15674334]; TPD52L3 (IntAct/BioGRID) [PMID 31391242]; TRAF3IP2 (IntAct/BioGRID) [PMID 31391242]; TRIB3 (BioGRID) [PMID 31391242]; TRIM23 (IntAct/BioGRID) [PMID 22493164, 31391242]; TRIM27 (IntAct/BioGRID) [PMID 22493164].
TRIM55 interacts with TRIM35 (BioGRID) [PMID 31391242]; TRIM41 (IntAct/BioGRID) [PMID 31391242]; TRIM54 (HPRD) [PMID 11243782]; TRIM63 (IntAct/BioGRID/HPRD) [PMID 11243782, 18157088, 23414517]; TRIM69 (IntAct/BioGRID) [PMID 31391242]; TRMT10B (IntAct/BioGRID) [PMID 31391242]; TSC2 (IntAct/BioGRID) [PMID 31391242]; TSC22D4 (IntAct/BioGRID) [PMID 31391242]; TTN (BioGRID) [PMID 18157088, 31628103, 34702928]; TUBA8 (BioGRID) [PMID 18157088]; TUBGCP4 (IntAct/BioGRID) [PMID 31391242]; TXNRD3 (IntAct/BioGRID) [PMID 31391242]; UBA3 (BioGRID) [PMID 31391242]; UBE2D1 (IntAct/BioGRID) [PMID 19549727]; UBE2D2 (IntAct/BioGRID) [PMID 19549727]; UBE2D3 (IntAct/BioGRID) [PMID 19549727, 22626734, 31628103]; UBE2E3 (IntAct/BioGRID) [PMID 31391242]; UBE2I (BioGRID) [PMID 11927605, 15802564]; UBE2L3 (BioGRID) [PMID 29643511]; UCHL3 (IntAct/BioGRID) [PMID 22626734, 31391242]; UCHL5 (BioGRID) [PMID 22626734]; UNKL (IntAct/BioGRID) [PMID 31391242]; USP13 (IntAct/BioGRID/HPRD) [PMID 11927605, 31391242]; USP28 (BioGRID) [PMID 22626734]; USP35 (IntAct) [PMID 31391242].
TRIM55 interacts with USP39 (BioGRID) [PMID 22939629]; USP4 (BioGRID) [PMID 22626734]; USP5 (BioGRID) [PMID 22626734]; USP7 (BioGRID) [PMID 22626734]; USP8 (BioGRID) [PMID 22626734]; UXT (BioGRID) [PMID 18157088]; VAC14 (IntAct/BioGRID) [PMID 31391242]; VPS37A (BioGRID) [PMID 31391242]; WT1 (IntAct/BioGRID) [PMID 31391242]; XAGE1A (BioGRID) [PMID 31391242]; XAGE1B (BioGRID) [PMID 31391242]; XRCC5 (BIND) [PMID 15910003]; YJU2B (BioGRID) [PMID 31391242]; YOD1 (BioGRID) [PMID 22626734]; YPEL3 (BioGRID) [PMID 31391242]; ZBTB14 (BioGRID) [PMID 31391242]; ZBTB17 (BIND/IntAct/BioGRID) [PMID 15856024, 31391242]; ZC2HC1C (IntAct/BioGRID) [PMID 31391242]; ZC3H12A (IntAct/BioGRID) [PMID 31391242]; ZC3HC1 (BioGRID) [PMID 31391242]; ZFYVE19 (BioGRID) [PMID 31391242]; ZNF124 (IntAct/BioGRID) [PMID 31391242]; ZNF20 (IntAct/BioGRID) [PMID 31391242]; ZNF236 (BIND) [PMID 15897878]; ZNF302 (IntAct/BioGRID) [PMID 31391242].
TRIM55 interacts with ZNF333 (BioGRID) [PMID 31391242]; ZNF345 (BioGRID) [PMID 31391242]; ZNF431 (IntAct/BioGRID) [PMID 31391242]; ZNF436 (BioGRID) [PMID 31391242]; ZNF460 (IntAct/BioGRID) [PMID 31391242]; ZNF566 (IntAct/BioGRID) [PMID 31391242]; ZNF57 (BioGRID) [PMID 31391242]; ZNF581 (IntAct/BioGRID) [PMID 31391242]; ZNF597 (IntAct/BioGRID) [PMID 31391242]; ZNF649 (IntAct/BioGRID) [PMID 31391242]; ZNF653 (BioGRID) [PMID 31391242]; ZNF667-AS1 (BioGRID) [PMID 31391242]; ZNF767P (BioGRID) [PMID 31391242]; ZNF775 (IntAct/BioGRID) [PMID 31391242]; ZNF83 (BioGRID) [PMID 31391242]; ZSCAN16 (IntAct/BioGRID) [PMID 31391242].